Organism: Mus musculus
Source: DoRothEA, low-confidence levels D and E
Confidence scale: A (highest, curated) to E (lowest, predicted from motifs or co-expression)

Confidence D, positive mode of regulation (4):
- Cdkn1a (cyclin dependent kinase inhibitor 1A)
- Dnaaf4 (dynein axonemal assembly factor 4)
- Hspa5 (heat shock protein family A (Hsp70) member 5)
- Sirt1 (sirtuin 1)

Transcription factor: Gtf2i (general transcription factor II I)
